microRNA set: intraciliary transport particle A binding (GO:0120160)
Species: Homo sapiens
Database: miEAA, GO Annotations indirect mature

microRNAs (91):
hsa-miR-1193, hsa-miR-1206, hsa-miR-124-3p, hsa-miR-1261, hsa-miR-1277-5p, hsa-miR-128-3p, hsa-miR-1297, hsa-miR-1323, hsa-miR-140-3p, hsa-miR-142-3p, hsa-miR-143-3p, hsa-miR-148a-5p, hsa-miR-181c-5p, hsa-miR-185-5p, hsa-miR-186-5p, hsa-miR-190a-3p, hsa-miR-200a-5p, hsa-miR-200b-5p, hsa-miR-204-5p, hsa-miR-205-5p, hsa-miR-211-5p, hsa-miR-2116-5p, hsa-miR-221-3p, hsa-miR-26a-5p, hsa-miR-26b-5p,
hsa-miR-297, hsa-miR-3129-3p, hsa-miR-3133, hsa-miR-3134, hsa-miR-3177-5p, hsa-miR-320a-3p, hsa-miR-329-3p, hsa-miR-335-5p, hsa-miR-3614-5p, hsa-miR-362-3p, hsa-miR-371b-5p, hsa-miR-373-5p, hsa-miR-374c-3p, hsa-miR-3924, hsa-miR-3941, hsa-miR-4280, hsa-miR-4306, hsa-miR-432-3p, hsa-miR-4324, hsa-miR-4465, hsa-miR-4524a-3p, hsa-miR-4534, hsa-miR-4644, hsa-miR-4654, hsa-miR-4670-3p,
hsa-miR-4708-5p, hsa-miR-4755-5p, hsa-miR-4769-5p, hsa-miR-4770, hsa-miR-4775, hsa-miR-485-3p, hsa-miR-5006-3p, hsa-miR-5007-3p, hsa-miR-5011-5p, hsa-miR-5088-3p, hsa-miR-511-3p, hsa-miR-5196-3p, hsa-miR-539-3p, hsa-miR-539-5p, hsa-miR-541-3p, hsa-miR-548o-3p, hsa-miR-5583-5p, hsa-miR-5584-3p, hsa-miR-567, hsa-miR-603, hsa-miR-6072, hsa-miR-6073, hsa-miR-6088, hsa-miR-616-5p, hsa-miR-623,
hsa-miR-653-5p, hsa-miR-654-5p, hsa-miR-670-3p, hsa-miR-6769a-5p, hsa-miR-6769b-5p, hsa-miR-6853-3p, hsa-miR-6867-5p, hsa-miR-6891-3p, hsa-miR-744-5p, hsa-miR-7852-3p, hsa-miR-8082, hsa-miR-8485, hsa-miR-888-5p, hsa-miR-92a-2-5p, hsa-miR-93-3p, hsa-miR-940
